Organism: Homo sapiens
Source: CellMarker 2.0
Tissue: Colon
Condition: normal

Marker genes (1):
- CXCR3 (C-X-C motif chemokine receptor 3): experiment (PMID 30383225)

Cell type: T helper(Th) cell, Colon
Papers: High Serum sCD40 and a Distinct Colonic T Cell Profile in Ulcerative Colitis Associated With Primary Sclerosing Cholangitis. Journal of Crohn's & colitis 2019 (PMID 30383225)
